Organism: Candida dubliniensis CD36
Source: Gene Ontology annotations
Aspect: molecular function
Evidence codes: IEA electronic annotation

Genes annotated directly (1):
- CD36_22490 (phosphatidylinositol-3-/phosphoinositide 5-phosphatase): enables, IEA

GO term: inositol-1,2,4,5-tetrakisphosphate 5-phosphatase activity
Catalysis of the reaction: 1D-myo-inositol 1,2,4,5-tetrakisphosphate + H2O = 1D-myo-inositol 1,2,4-trisphosphate + phosphate.
Identifier: GO:1990649
Parent terms: is a inositol tetrakisphosphate phosphatase activity
